GO term: positive regulation of interleukin-18 production
Species: Macaca mulatta
Database: Gene Ontology annotations
Description: Any process that activates or increases the frequency, rate, or extent of interleukin-18 production.
Identifier: GO:0032741
Synonyms: positive regulation of IL-18 production; up regulation of interleukin-18 production; up-regulation of interleukin-18 production; upregulation of interleukin-18 production
Parent terms: is a positive regulation of cytokine production; is a regulation of interleukin-18 production
Regulates: positively regulates interleukin-18 production
Aspect: biological process
Evidence codes: IEA electronic annotation

Genes annotated directly (1):
- TLR9 (toll like receptor 9): involved in, IEA
